Compounds and their targets, DGIdb
Organism: Homo sapiens
Each line gives the genes, then the name.

AR (DTC); NFE2L2 (DTC) -> NSC-747266
AR (DTC); NFE2L2 (DTC) -> DAZOMET
AR (DTC); NFE2L2 (DTC) -> STIROFOS
AR (DTC); NFE2L2 (DTC) -> METHYL YELLOW
AR (DTC); NFE2L2 (DTC) -> CRUFOMATE
AR (DTC); NFE2L2 (DTC) -> DEXBUDESONIDE
AR (DTC); NFE2L2 (DTC); AHR (DTC) -> 1,2-BENZANTHRACENE
AR (DTC); NFE2L2 (DTC); CYP3A4 (DTC) -> TEBUFENOZIDE
AR (DTC); NFE2L2 (DTC); ESR1 (agonist; GuideToPharmacology) -> TIBOLONE
AR (DTC); NFE2L2 (DTC); G6PD (PharmGKB) -> NITROFURAZONE
AR (DTC); NFE2L2 (DTC); PGR (agonist; ChEMBL, GuideToPharmacology, TEND, TTD, TdgClinicalTrial) -> DYDROGESTERONE
AR (DTC); NFE2L2 (DTC); PPARG (DTC) -> DIMETHENAMID
AR (DTC); NFE2L2 (DTC); RXRA (DTC) -> AZINPHOS-ETHYL
AR (DTC); NFE2L2 (DTC); TP53 (DTC) -> KRESOXIM-METHYL
AR (DTC); NR1I3 (DTC) -> TRIS(4-ISOPROPYLPHENYL) PHOSPHATE
AR (DTC); NR3C1 (agonist; ChEMBL); NFE2L2 (DTC) -> HYDROCORTISONE VALERATE
AR (DTC); NR3C1 (agonist; ChEMBL, GuideToPharmacology, TdgClinicalTrial); SERPINA6 (TEND, TTD) -> CICLESONIDE
AR (DTC); NR3C1 (agonist; ChEMBL, TTD) -> DEFLAZACORT
AR (DTC); NR3C1 (agonist; ChEMBL, TTD) -> MEPREDNISONE
AR (DTC); NR3C1 (agonist; ChEMBL, TTD) -> BETAMETHASONE VALERATE
AR (DTC); PI4KA (inhibitor; GuideToPharmacology) -> PHENYLARSINE OXIDE
AR (DTC); PPARD (DTC) -> OCTYL_GALLATE
AR (DTC); PPARD (DTC) -> CLOFLUCARBAN
AR (DTC); PPARD (DTC) -> THIOSEMICARBAZIDE
AR (DTC); PTAFR (inhibitor; ChEMBL) -> MINOPAFANT
AR (DTC); RXRA (DTC); PPARG (DTC) -> FLUDIOXONIL
AR (DTC); SNCA (DTC) -> 4-(4-CHLOROPHENOXY)ANILINE
AR (DTC); TARDBP (DTC) -> ENILCONAZOLE
AR (DTC); TARDBP (DTC) -> GIPARMEN
AR (DTC); TNF (NCI) -> CROMOLYN SODIUM
AR (DTC); TOP2A (inhibitor; ChEMBL, TEND, TTD, TdgClinicalTrial) -> VALRUBICIN
AR (DTC); USP1 (DTC); VDR (DTC) -> AMBAZONE
AR (DTC); VDR (DTC); NFE2L2 (DTC) -> TEMEFOS
AR (DTC); VKORC1 (inhibitor; ChEMBL) -> WARFARIN POTASSIUM
AR (NCI); BAX (NCI) -> NAFOXIDINE
AR (TTD) -> ANDROGEN RECEPTOR ANTAGONIST ONC1-0013B
AR (TTD) -> Drug 2881078
AR (TTD) -> Liproca Depot
AR (TTD) -> ANDROGEN RECEPTOR ANTAGONIST TAS3681
AR (TTD) -> TESTOSTERONE BUCYCLATE
